# chemical compound accumulation: increased (coumaric acid)

Organism: Saccharomyces cerevisiae S288C
Source: Saccharomyces Genome Database phenotype annotations

Genes whose perturbation gives this phenotype (1):
- ESBP6 (Esbp6p): overexpression, classical genetics, 38% increase in the level of coumaric acid in QL08, a strain engineered to overproduce coumaric acid PMID:33106428; overexpression, classical genetics, 47% increase in the level of coumaric acid in QL01, a strain engineered to overproduce coumaric acid PMID:33106428

Parent terms: is a chemical compound accumulation: increased
